response to gonadotropin
Canis lupus familiaris, Gene Ontology annotations

Any process that results in a change in state or activity of a cell or an organism (in terms of movement, secretion, enzyme production, gene expression, etc.) as a result of a gonadotropin stimulus.

Identifier: GO:0034698
Synonyms: response to gonadotropin stimulus
Parent terms: is a response to hormone
Child terms with annotated genes: response to follicle-stimulating hormone (4); response to luteinizing hormone (5); response to human chorionic gonadotropin (2); cellular response to gonadotropin stimulus (7)
Aspect: biological process
Evidence codes: IEA electronic annotation

Genes annotated directly (1):
- LHCGR (luteinizing hormone/choriogonadotropin receptor): involved in, IEA

Further genes annotated to more specific terms (8):
- EDN1 (endothelin 1)
- EDNRA (endothelin receptor type A)
- NOTCH1 (notch receptor 1)
- NPR2 (natriuretic peptide receptor 2)
- NSMF (NMDA receptor synaptonuclear signaling and neuronal migration factor)
- SLC5A5 (solute carrier family 5 member 5)
- TGFBR3 (transforming growth factor beta receptor 3)
- WT1 (WT1 transcription factor)
